Curated Gene Ontology annotations of one organism
Evidence codes: EXP inferred from experiment; IDA direct assay; IMP mutant phenotype; IPI physical interaction

T=3 icosahedral viral capsid (cellular component, GO:0039617)
- P03615 (Capsid protein): located in, IDA PMID:19913556; located in, IDA PMID:27671640

5'-3' RNA polymerase activity (molecular function, GO:0034062)
- P14647 (RNA-directed RNA polymerase subunit beta): enables, EXP PMID:22245970

RNA binding (molecular function, GO:0003723)
- P03615: enables, IDA PMID:16531233; enables, IMP PMID:8943226

protein binding (molecular function, GO:0005515)
- P14647: enables, IPI with UniProtKB:P0A6P1 PMID:20798060; enables, IPI with UniProtKB:P0CE47 PMID:20798060

translation repressor activity (molecular function, GO:0030371)
- P03615: enables, IMP PMID:8943226

symbiont-mediated suppression of host cell wall biogenesis (biological process, GO:0039636)
- Q8LTE2 (Maturation protein A2): involved in, IDA PMID:29078304; involved in, IDA PMID:11423662

symbiont-mediated suppression of host peptidoglycan biosynthetic process (biological process, GO:0039635)
- Q8LTE2: involved in, IDA PMID:11423662

viral release from host cell by cytolysis (biological process, GO:0044659)
- Q8LTE2: involved in, IMP PMID:11892805

viral release via suppression of host peptidoglycan biosynthetic process (biological process, GO:0039640)
- Q8LTE2: involved in, IDA PMID:11423662

Organism: Qubevirus durum
